Organism: Bos taurus
Source: Gene Ontology annotations
Aspect: biological process
Evidence codes: IEA electronic annotation

Genes annotated directly (2):
- IL10 (interleukin 10): involved in, IEA
- TAF7 (TATA-box binding protein associated factor 7): involved in, IEA

GO term: negative regulation of MHC class II biosynthetic process
Any process that stops, prevents, or reduces the frequency, rate or extent of the chemical reactions and pathways resulting in the formation of MHC class II.
Identifier: GO:0045347
Synonyms: down regulation of MHC class II biosynthetic process; down-regulation of MHC class II biosynthetic process; downregulation of MHC class II biosynthetic process; negative regulation of major histocompatibility complex class II biosynthesis; negative regulation of major histocompatibility complex class II biosynthetic process; negative regulation of MHC class II anabolism
Parent terms: is a negative regulation of macromolecule biosynthetic process; is a regulation of MHC class II biosynthetic process
Regulates: negatively regulates MHC class II biosynthetic process
